atopy
Homo sapiens, Harmonizome dataset GeneRIF Biological Term Annotations

Set type: biological term
Association: gene-biological term associations from literature-supported statements describing functions of genes
Measurement: association by literature curation

Genes (71):
- TLR6 (toll like receptor 6)
- GSTM1 (glutathione S-transferase mu 1)
- F2RL1 (F2R like trypsin receptor 1)
- CTLA4 (cytotoxic T-lymphocyte associated protein 4)
- GSTP1 (glutathione S-transferase pi 1)
- NOD1 (nucleotide binding oligomerization domain containing 1)
- IL13 (interleukin 13)
- SART1 (spliceosome associated factor 1, recruiter of U4/U6.U5 tri-snRNP)
- ARG1 (arginase 1)
- CYSLTR2 (cysteinyl leukotriene receptor 2)
- MTHFR (methylenetetrahydrofolate reductase)
- TLR2 (toll like receptor 2)
- IL18RAP (interleukin 18 receptor accessory protein)
- TGFB1 (transforming growth factor beta 1)
- NOS1 (nitric oxide synthase 1)
- IL1B (interleukin 1 beta)
- CCL18 (C-C motif chemokine ligand 18)
- CX3CR1 (C-X3-C motif chemokine receptor 1)
- IL33R (interleukin 33 receptor)
- CFP (complement factor properdin)
- CHI3L1 (chitinase 3 like 1)
- NQO1 (NAD(P)H quinone dehydrogenase 1)
- IL18R1 (interleukin 18 receptor 1)
- SCGB1A1 (secretoglobin family 1A member 1)
- IRF1 (interferon regulatory factor 1)
- IL12B (interleukin 12B)
- TSLP (thymic stromal lymphopoietin)
- CCR3 (C-C motif chemokine receptor 3)
- CYSLTR1 (cysteinyl leukotriene receptor 1)
- HAVCR1 (hepatitis A virus cellular receptor 1)
- RNASE3 (ribonuclease A family member 3)
- APOA1 (apolipoprotein A1)
- TNF (tumor necrosis factor)
- IL4 (interleukin 4)
- IL9R (interleukin 9 receptor)
- CCR1 (C-C motif chemokine receptor 1)
- PTGDR (prostaglandin D2 receptor)
- TLR1 (toll like receptor 1)
- IL4R (interleukin 4 receptor)
- FLG (filaggrin)
- COL6A5 (collagen type VI alpha 5 chain)
- STAT6 (signal transducer and activator of transcription 6)
- PTGS2 (prostaglandin-endoperoxide synthase 2)
- CCR2 (C-C motif chemokine receptor 2)
- ALOX5AP (arachidonate 5-lipoxygenase activating protein)
- PGM3 (phosphoglucomutase 3)
- LTC4S (leukotriene C4 synthase)
- IFNG (interferon gamma)
- EGR1 (early growth response 1)
- LTA4H (leukotriene A4 hydrolase)
- SOCS3 (suppressor of cytokine signaling 3)
- ORMDL3 (ORMDL sphingolipid biosynthesis regulator 3)
- SFTPD (surfactant protein D)
- ARG2 (arginase 2)
- CHIT1 (chitinase 1)
- IL1A (interleukin 1 alpha)
- CD14 (CD14 molecule)
- BDNF (brain derived neurotrophic factor)
- ADH1B (alcohol dehydrogenase 1B (class I), beta polypeptide)
- IGHE (immunoglobulin heavy constant epsilon)
- MS4A2 (membrane spanning 4-domains A2)
- IDO1 (indoleamine 2,3-dioxygenase 1)
- IL17A (interleukin 17A)
- IL10 (interleukin 10)
- GSTT1 (glutathione S-transferase theta 1)
- ICOS (inducible T cell costimulator)
- ACKR1 (atypical chemokine receptor 1 (Duffy blood group))
- KDR (kinase insert domain receptor)
- DOCK8 (dedicator of cytokinesis 8)
- DEFB1 (defensin beta 1)
- IL10RA (interleukin 10 receptor subunit alpha)
